Set: ATPase activity, coupled to transmembrane movement of substances (GO:0042626)
Species: Drosophila melanogaster
Database: FlyEnrichr library GO Molecular Function 2018
Set type: genes annotated to a Gene Ontology molecular function

Genes (43):
- CG9663 (uncharacterized protein)
- Mrp4 (Multidrug resistance protein 4)
- st (scarlet)
- CG7806 (uncharacterized protein)
- CG31792 (uncharacterized protein)
- Cftr (CF transmembrane conductance regulator)
- CG6052 (uncharacterized protein)
- bw (brown)
- CG31793 (uncharacterized protein)
- CG9270 (uncharacterized protein)
- Atet (ABC transporter expressed in trachea)
- CG32091 (uncharacterized protein)
- CG31121 (uncharacterized protein)
- Mrp5 (Multidrug resistance protein 5)
- CG5853 (uncharacterized protein)
- CG10505 (uncharacterized protein)
- ldd (lipid droplet defective)
- CG7627 (uncharacterized protein)
- CG1824 (uncharacterized protein)
- CG4822 (uncharacterized protein)
- CG1801 (uncharacterized protein)
- CG3156 (uncharacterized protein)
- Vha14-2 (Vacuolar H[+] ATPase 14kD subunit 2)
- CG8908 (uncharacterized protein)
- Vha14-1 (Vacuolar H[+] ATPase 14kD subunit 1)
- CG11898 (uncharacterized protein)
- CG11069 (uncharacterized protein)
- CG3164 (uncharacterized protein)
- Hmt-1 (Heavy metal tolerance factor 1)
- CG15719 (uncharacterized protein)
- CG43672 (uncharacterized protein)
- CG1494 (uncharacterized protein)
- CG42816 (uncharacterized protein)
- CG17646 (uncharacterized protein)
- Sur (Sulfonylurea receptor)
- E23 (Early gene at 23)
- w (white)
- CG31689 (uncharacterized protein)
- ABCB7 (ATP binding cassette subfamily B member 7)
- l(2)03659 (lethal (2) 03659)
- MRP (Multidrug-Resistance like Protein 1)
- CG31213 (uncharacterized protein)
- CG9664 (uncharacterized protein)
